microRNA set: Eps15
Species: Mus musculus
Database: miEAA, miRTarBase mature

microRNAs (13):
mmu-miR-17-5p, mmu-miR-1958, mmu-miR-223-3p, mmu-miR-26a-5p, mmu-miR-29a-3p, mmu-miR-29b-3p, mmu-miR-29c-3p, mmu-miR-3093-5p, mmu-miR-3102-3p, mmu-miR-324-3p, mmu-miR-5101, mmu-miR-758-3p, mmu-miR-9-5p
